Organism: Homo sapiens
Source: Probes & Drugs

Targets (36):
- AAK1 (AP2 associated kinase 1): inhibitor; biochemical pActivity 6.0
- ACOX1 (acyl-CoA oxidase 1): inhibitor; biochemical pActivity 6.12
- ADCK1 (aarF domain containing kinase 1): inhibitor; biochemical pActivity 5.92
- BMP2K (BMP2 inducible kinase): inhibitor; biochemical pActivity 5.71
- CAMK1G (calcium/calmodulin dependent protein kinase IG): inhibitor; biochemical pActivity 6.36
- CAMK2D (calcium/calmodulin dependent protein kinase II delta): inhibitor; biochemical pActivity 6.33
- CDK12 (cyclin dependent kinase 12): inhibitor; biochemical pActivity 6.05
- CDK13 (cyclin dependent kinase 13): inhibitor; biochemical pActivity 5.88
- CDK16 (cyclin dependent kinase 16): inhibitor; biochemical pActivity 6.71
- CDK17 (cyclin dependent kinase 17): inhibitor; biochemical pActivity 5.99
- CDK4 (cyclin dependent kinase 4): inhibitor; biochemical pActivity 5.85
- CDK6 (cyclin dependent kinase 6): inhibitor; biochemical pActivity 7.08
- CDK7 (cyclin dependent kinase 7): inhibitor; biochemical pActivity 5.91
- CDK9 (cyclin dependent kinase 9): inhibitor; biochemical pActivity 7.71
- CLK1 (CDC like kinase 1): inhibitor; biochemical pActivity 6.46
- CLK4 (CDC like kinase 4): inhibitor; biochemical pActivity 6.39
- CSNK1D (casein kinase 1 delta): inhibitor; biochemical pActivity 7.32
- CSNK1E (casein kinase 1 epsilon): inhibitor; biochemical pActivity 7.14
- CSNK2A2 (casein kinase 2 alpha 2): inhibitor; biochemical pActivity 5.86
- FLT3 (fms related receptor tyrosine kinase 3): inhibitor; biochemical pActivity 7.31
- FN3KRP (fructosamine 3 kinase related protein): inhibitor; biochemical pActivity 6.21
- GSK3A (glycogen synthase kinase 3 alpha): inhibitor; biochemical pActivity 6.21
- GSK3B (glycogen synthase kinase 3 beta): inhibitor; biochemical pActivity 6.1
- MAPK10 (mitogen-activated protein kinase 10): inhibitor; biochemical pActivity 6.43
- MAPK8 (mitogen-activated protein kinase 8): inhibitor; biochemical pActivity 5.98
- MTHFD1 (methylenetetrahydrofolate dehydrogenase, cyclohydrolase and formyltetrahydrofolate synthetase 1): inhibitor; biochemical pActivity 6.04
- NEK9 (NIMA related kinase 9): inhibitor; biochemical pActivity 5.91
- NQO2 (N-ribosyldihydronicotinamide:quinone dehydrogenase 2): inhibitor; biochemical pActivity 6.56
- NTRK1 (neurotrophic receptor tyrosine kinase 1): inhibitor; biochemical pActivity 5.94
- NUAK1 (NUAK family kinase 1): inhibitor; biochemical pActivity 7.93
- NUAK2 (NUAK family kinase 2): inhibitor; biochemical pActivity 5.97
- PAK6 (p21 (RAC1) activated kinase 6): inhibitor; biochemical pActivity 5.79
- PDGFRB (platelet derived growth factor receptor beta): inhibitor; biochemical pActivity 6.13
- PDXK (pyridoxal kinase): inhibitor; biochemical pActivity 5.9
- PRKD2 (protein kinase D2): inhibitor; biochemical pActivity 6.24
- PRKD3 (protein kinase D3): inhibitor; biochemical pActivity 6.4

Compound: GW780056X
